Organism: Caenorhabditis elegans
Source: Gene Ontology annotations
Aspect: biological process
Evidence codes: IBA biological aspect of ancestor; IEA electronic annotation

Genes annotated directly (1):
- disl-2 (DIS3-like exonuclease 2): involved in, IEA

Genes annotated directly: involved in, IBA (6):
- F43E2.1 (Poly(A) RNA polymerase mitochondrial-like central palm domain-containing protein)
- cid-1 (4Fe-4S ferredoxin-type domain-containing protein)
- usip-1 (U6 snRNA-specific terminal uridylyltransferase)
- F43H9.3 (Poly(A) RNA polymerase mitochondrial-like central palm domain-containing protein)
- pup-2 (PAP-associated domain-containing protein)
- rde-3 (PAP-associated domain-containing protein)

GO term: polyuridylation-dependent mRNA catabolic process
The chemical reactions and pathways resulting in the breakdown of a messenger RNA (mRNA) molecule, initiated by the enzymatic addition of a sequence of uridylyl residues (polyuridylation) at the 3' end of the target mRNA.
Identifier: GO:1990074
Parent terms: is a mRNA catabolic process; is a modification-dependent macromolecule catabolic process; is a mRNA destabilization
